Organism: Mus musculus
Source: CellMarker 2.0
Tissue: Mesoderm
Condition: normal

Marker genes (2):
- Crabp2 (cellular retinoic acid binding protein II): experiment (PMID 32561646)
- Otx2 (orthodenticle homeobox 2): experiment (PMID 32561646)

Cell type: Cranial mesoderm cell, Mesoderm
Papers: Hedgehog–FGF signaling axis patterns anterior mesoderm during gastrulation. Proceedings of the National Academy of Sciences of the United States of America 2020 (PMID 32561646)
